GO term: IgA binding
Species: Canis lupus familiaris
Database: Gene Ontology annotations
Description: Binding to an immunoglobulin of an IgA isotype.
Identifier: GO:0019862
Parent terms: is a immunoglobulin binding
Aspect: molecular function
Evidence codes: IEA electronic annotation

Genes annotated directly (1):
- JCHAIN (joining chain of multimeric IgA and IgM): enables, IEA
